AR (androgen receptor)
Homo sapiens, ChEA3 tissue library, pancreas

Content: genes co-expressed with the factor in samples of this tissue

Co-expressed genes (300):
RBFOX1 ERC2 DNAH9 NFAM1 XIRP2 OR4N4 ZKSCAN7P1 NF1P2 LIX1 APCDD1 NF1P1 SDAD1P4 CSN2 TMEM132C ENPP3 KCNJ5 MUCL1 OR4N3P RP11-810K23.10 TMEM114 RP11-810K23.9 RP11-294C11.7 CSN1S2AP CCN3 UCP1
RP11-294C11.11 IGHVIII-20-2 RP11-1037D22.1 SYT6 NKD1 TCAP PAGE4 RP11-546M4.1 PLCZ1 PRR27 OLFM3 RGS13 SLC45A2 STATH ATP5PDP2 DKK4 ANKRD26P3 ZAP70 KRTAP6-3 PRR9 KRTAP6-2 OR11J5P STARD3 GRIK4 ATP5PBP5
RP11-82O2.2 GATA1 OR7E101P CTC-447K7.1 HPS4 RP11-545E8.1 TTLL7 CHRNA6 GRIA1 SMPX HRH3 SLC26A10P LSAMP ASNSP6 SELENBP1 NF1P9 CPNE6 FGF3 AC171558.1 CTB-95D12.1 CTD-2233C11.3 RP11-185J20.2 ODAM RP4-718P11.1 UBE2V1P11
CLDN5 RPS10P21 CACNA1S AC136352.3 GNAL CACNA2D3 DKK3 KRTAP21-1 ITGA8 KCNA10 RP11-495P10.4 OR11K1P CDK15 RP11-144C9.1 CYP51A1P3 TPM3P8 CA4 NTM TBXT RP11-413N13.1 POLN TATDN2P3 C11orf98P1 CRYGN NDFIP1P1
ANKRD20A11P RP11-290L7.3 LEF1 MPPED2 DCHS2 AXIN2 ANP32BP3 ZNF663P RP11-928F19.3 HSPA12A SGCG TWIST2 JAM2 OSBPL6 RP11-378I6.2 RPL6P2 AC136896.2 MTND5P40 CASS4 PDE2A GRAMD4P5 PRSS56 LAMP5 NBPF20 TRHDE
PGBDF ACAN C20orf204 CTD-2218K11.3 ADRB3 BSX RP11-315O8.1 RP11-1036F1.1 KRTAP22-2 GPX5 CHCHD4P2 GAL3ST4 DEFB136 RP11-200A13.3 RIMS3 GABRG3 GPR15 WNT16 TTC29 TENM2 AGXT2 ST8SIA2 IQCH ROBO3 RASL11B
COL6A4P2 RBM20 TMEFF2 HEPN1 TRDJ4 OR7E97P RP11-665E10.3 DMRT2 CPT1C ISM1 AC092421.1 NXPH3 FLT3LG ENO1P2 CD4 NKAIN2 TRDC COLGALT2 GAS2L2 DSTYK WFIKKN2 ANKFN1 KIF21B RP11-1236K1.11 KREMEN1
ACSL6 CEP112 CSMD1 REEP1 TMC1 ADCY2 MYH7B RP11-814E24.1 RP11-528M18.3 AC005178.1 ZNF667 RP11-75N20.2 RP11-428I12.1 OR4H6P HEY1 RP11-294C11.8 CHL1 RP4-655L22.5 GARNL3 ACAP1 RHOT1P2 RP11-11L12.2 CHST1 RBMS3 LRRC2
SETP21 APBA2 ACTN2 DYDC2 RP11-627D16.2 NTNG2 GLB1L3 KCNA1 CTD-2138O14.1 TLL1 ZMAT1 ITPR2 ZMAT3 SPOCK1 LRCOL1 KY TNFRSF1B CACNA1I ARHGEF25 GRAPL WDR86 ZMAT4 SRCIN1 PRMT8 IGKV6-21
SLC24A4 RPL12P48 RP11-64K10.1 ARMC5 GPR37 AJAP1 SCML1 SYTL2 SSPOP TRAJ58 HOMER2 SASH1 TNFRSF19 CMKLR1 LINGO1 DIPK2B TBX5 PNISR RPL7P40 RP11-180I4.1 EPB41L4A AK4P2 ST6GAL2 RP11-185O21.1 CYP4F29P
RP11-342F21.1 DEPDC5 HOXC4 CNKSR3 ASPNAT CCDC169 LGALS9DP HMGB1P29 PDZD4 UACA VGLL3 RP11-294C11.3 ANKRD12 OR6B1 RP11-1081M5.3 RAPGEF3 PRKG1 HOXC5 FER RERGL GXYLT1P1 TMEM97P2 RUNX2 NBPF9 HTN1
IGHVII-1-1 PRKCZ TCF7 MSI2 GRM6 NFIA APLNR CAPS GLI3 LAMA2 AP000567.27 SHOX2 SV2A OR2A4 CELF6 RP11-453D21.1 EMILIN2 ANKRD24 TMEM204 SDK2 RP11-762N20.1 SPTLC3 OR52B6 FAM114A1 GDNF
